Organism: Homo sapiens
Source: MSigDB 2026.2.Hs, GO biological process

Members (312):
TIFAB, ALOX12, ANGPT1, WFS1, GGCX, VTN, PRKAR2B, CTSG, ITPR3, ITPK1, AQP3, CYP11B2, PRDX2, PROZ, FLI1, NEUROG1, NCOA1, PLAUR, SERPINC1, PPIA, NOS3, PLEK, BTC, AQP6, ADCY7,
MMRN1, CYP4A11, ANGPT4, ADRA2B, TPH1, SAA1, PRKCA, C4BPB, AVP, MYL9, MFSD2B, SMPD1, ADRA2C, HAS2, CD36, GP1BB, ACTG1, DGKD, PRKACB, VCL, NFE2L2, PRL, HGFAC, ADGRG1, ADM,
MTX1, ALOX12B, TMX1, IL6R, PIK3CG, CHRM3, ANGPTL6, SCNN1B, AGR2, AQP1, JMJD1C, SH2B3, GNA12, NCOR2, MPIG6B, MAPK14, ADM2, VAMP8, ENPP4, ADAMTS18, CDO1, XBP1, HNF4A, INPP5K, SRC,
VAV3, PABPC4, F2RL2, F9, F7, HPS4, EPHB2, GNAI2, CSRP1, PROS1, DGKI, SCUBE1, RASA3, CD9, PDGFRA, ADRA2A, ADCY8, HTR4, PRKACA, WNK3, APOH, THBD, TBXA2R, ADORA2A, PRLR,
ADCY2, CSN2, EMILIN2, SLC29A1, BLOC1S4, APOE, STK39, OAS2, FOXB1, HBB, CD59, PROC, DGKH, F8, NFE2, SELP, PRICKLE1, DGKK, TSPAN8, CD40LG, MTCO2P12, SERPINA10, DGKB, CAV1, VPS33B,
UBASH3B, APLN, SCNN1G, AQP2, GNAQ, UPRT, ADM5, HYAL2, FIBP, CFTR, FLNA, F5, P2RY1, CAD, SLC22A4, VKORC1, VIP, AQP4, FUNDC2, NPR1, CSN3, HPSE, ANO1, NPPB, AXL,
ANO6, FGB, PLSCR1, F13A1, PEAR1, GP6, SERPINB2, TFPI, VAV1, FGL1, PAFAH2, ITGA2, F2R, IL6ST, GATA1, ANGPTL2, AK3, PRKCD, SERPIND1, PPARA, F2, EDNRB, WAS, ST3GAL4, THBS1,
C1QTNF1, P2RY12, TLR4, F12, TRPV5, PRKCQ, BPIFA1, OPRK1, GNAS, KRT1, LCK, HRG, CELA2B, PTGER1, TRPV4, ERBB4, SLC6A4, ANGPTL4, TEC, F2RL3, CYP4F12, STXBP3, FGF10, CHRM1, DCANP1,
ADTRP, COPA, GPAT4, FGG, CELA2A, PPP3CA, GP9, CYP4F11, PRKAR1A, TLN1, DGKZ, MYL12A, TRAF3IP2, PLAT, PRKAR1B, PLA2G4A, ADCY9, KLKB1, GUCA1B, LYN, EDN1, TREML1, F3, F11R, PLAU,
ENTPD1, ADCY5, COL3A1, KNG1, TYRO3, VWF, SVEP1, AVPR2, PF4, DGKE, STXBP1, F13B, SERPINF2, ADAMTS13, OXTR, BLOC1S3, CYP4F2, IL6, EMILIN1, ADCY3, SCNN1A, DGKG, APLNR, ADCY4, MYO5B,
AQP5, FGA, LACRT, ILK, STATH, ITGB3, HSPB1, MT-CO2, CPB2, FN1, DGKQ, CD40, PRKAR2A, CEACAM1, F11, HTR2A, ADCY6, MUC2, RAP2B, FCER1G, NPR3, GP1BA, PIK3CB, PDPN, PRKACG,
F10, CEL, P2RY2, SERPINE1, SLC4A9, CLIC1, PDGFA, GP5, GPI, F2RL1, FOXA2, ADCY1, PDGFB, JAK2, ACTB, PRKG1, SERPINE2, USF1, VEGFA, DGKA, FAP, TUBB1, PIK3CA, OXT, ANGPT2,
PLCG2, NR1H3, FERMT3, METAP1, FBLN1, SCT, SYK, ANGPTL7, PLG, VAV2, ZBTB7B, ANGPTL1

Gene list: GOBP_REGULATION_OF_BODY_FLUID_LEVELS
regulation of body fluid levels
Exact source: GO:0050878
